Organism: Saccharomyces cerevisiae S288C
Source: Saccharomyces Genome Database phenotype annotations (part 1 of 2)

Genes whose perturbation gives this phenotype (747):
- AAD3: null, homozygous diploid, systematic mutation set PMID:23403841
- AAP1: null, homozygous diploid, systematic mutation set PMID:23403841
- AAT1: null, homozygous diploid, systematic mutation set PMID:23403841
- ACE2: null, homozygous diploid, systematic mutation set PMID:23403841
- ADH3: null, homozygous diploid, systematic mutation set PMID:23403841
- ADH7: null, homozygous diploid, systematic mutation set PMID:23403841
- AFR1: null, homozygous diploid, systematic mutation set PMID:23403841
- AGE2 (GTPase-activating protein AGE2): null, homozygous diploid, systematic mutation set PMID:23403841
- AGP3 (amino acid permease AGP3): null, homozygous diploid, systematic mutation set PMID:23403841
- AHK1: null, homozygous diploid, systematic mutation set PMID:23403841
- AHP1: null, homozygous diploid, systematic mutation set PMID:23403841
- AIM10: null, homozygous diploid, systematic mutation set PMID:23403841
- AIM22: null, homozygous diploid, systematic mutation set PMID:23403841
- AIM24: null, homozygous diploid, systematic mutation set PMID:23403841
- AIM26: null, homozygous diploid, systematic mutation set PMID:23403841
- AIM36: null, homozygous diploid, systematic mutation set PMID:23403841
- AIM39 (Aim39p): null, homozygous diploid, systematic mutation set PMID:23403841
- AIM45: null, homozygous diploid, systematic mutation set PMID:23403841
- AIM9 (Aim9p): null, homozygous diploid, systematic mutation set PMID:23403841
- AIP5: null, homozygous diploid, systematic mutation set PMID:23403841
- AIR1: null, homozygous diploid, systematic mutation set PMID:23403841
- AKR1: null, homozygous diploid, systematic mutation set PMID:23403841
- ALG3 (dolichyl-P-Man:Man(5)GlcNAc(2)-PP-dolichol alpha-1,3-mannosyltransferase): null, homozygous diploid, systematic mutation set PMID:23403841
- ALT2 (alanine transaminase ALT2): null, homozygous diploid, systematic mutation set PMID:23403841
- AMD2 (putative amidase): null, homozygous diploid, systematic mutation set PMID:23403841
- ANT1: null, homozygous diploid, systematic mutation set PMID:23403841
- APL6: null, homozygous diploid, systematic mutation set PMID:23403841
- APN2: null, homozygous diploid, systematic mutation set PMID:23403841
- APT1: null, homozygous diploid, systematic mutation set PMID:23403841
- AQY1: null, homozygous diploid, systematic mutation set PMID:23403841
- ARA1: null, homozygous diploid, systematic mutation set PMID:23403841
- ARC18 (Arc18p): null, homozygous diploid, systematic mutation set PMID:23403841
- ARD1: null, homozygous diploid, systematic mutation set PMID:23403841
- ARE2: null, homozygous diploid, systematic mutation set PMID:23403841
- ARL1: null, homozygous diploid, systematic mutation set PMID:23403841
- ARL3: null, homozygous diploid, systematic mutation set PMID:23403841
- ARO3: null, homozygous diploid, systematic mutation set PMID:23403841
- ASF1 (nucleosome assembly factor ASF1): null, homozygous diploid, systematic mutation set PMID:23403841
- ASG1: null, homozygous diploid, systematic mutation set PMID:23403841
- ASN2: null, homozygous diploid, systematic mutation set PMID:23403841
- ASP1: null, homozygous diploid, systematic mutation set PMID:23403841
- AST2: null, homozygous diploid, systematic mutation set PMID:23403841
- ATG16: null, homozygous diploid, systematic mutation set PMID:23403841
- ATG32 (mitophagy protein ATG32): null, homozygous diploid, systematic mutation set PMID:23403841
- ATG33: null, homozygous diploid, systematic mutation set PMID:23403841
- ATG36: null, homozygous diploid, systematic mutation set PMID:23403841
- ATG5: null, homozygous diploid, systematic mutation set PMID:23403841
- ATG7 (Atg7p): null, homozygous diploid, systematic mutation set PMID:23403841
- ATO2: null, homozygous diploid, systematic mutation set PMID:23403841
- ATO3: null, homozygous diploid, systematic mutation set PMID:23403841
- ATP15: null, homozygous diploid, systematic mutation set PMID:23403841
- ATP17: null, homozygous diploid, systematic mutation set PMID:23403841
- ATP25: null, homozygous diploid, systematic mutation set PMID:23403841
- ATS1: null, homozygous diploid, systematic mutation set PMID:23403841
- AXL1: null, homozygous diploid, systematic mutation set PMID:23403841
- AYT1: null, homozygous diploid, systematic mutation set PMID:23403841
- BAS1: null, homozygous diploid, systematic mutation set PMID:23403841
- BDF2: null, homozygous diploid, systematic mutation set PMID:23403841
- BEM4: null, homozygous diploid, systematic mutation set PMID:23403841
- BGL2: null, homozygous diploid, systematic mutation set PMID:23403841
- BIL2 (Bil2p): null, homozygous diploid, systematic mutation set PMID:23403841
- BLS1: null, homozygous diploid, systematic mutation set PMID:23403841
- BMH2 (14-3-3 family protein BMH2): null, homozygous diploid, systematic mutation set PMID:23403841
- BMT2: null, homozygous diploid, systematic mutation set PMID:23403841
- BNA5: null, homozygous diploid, systematic mutation set PMID:23403841
- BNS1: null, homozygous diploid, systematic mutation set PMID:23403841
- BOL3: null, homozygous diploid, systematic mutation set PMID:23403841
- BSP1: null, homozygous diploid, systematic mutation set PMID:23403841
- BST1: null, homozygous diploid, systematic mutation set PMID:23403841
- BTS1: null, homozygous diploid, systematic mutation set PMID:23403841
- BTT1: null, homozygous diploid, systematic mutation set PMID:23403841
- BUD21 (Bud21p): null, homozygous diploid, systematic mutation set PMID:23403841
- BUD23: null, homozygous diploid, systematic mutation set PMID:23403841
- BUD27: null, homozygous diploid, systematic mutation set PMID:23403841
- BUD9: null, homozygous diploid, systematic mutation set PMID:23403841
- BUG1: null, homozygous diploid, systematic mutation set PMID:23403841
- CAF120 (Caf120p): null, homozygous diploid, systematic mutation set PMID:23403841
- CAF20: null, homozygous diploid, systematic mutation set PMID:23403841
- CAF4: null, homozygous diploid, systematic mutation set PMID:23403841
- CAT8: null, homozygous diploid, systematic mutation set PMID:23403841
- CBR1: null, homozygous diploid, systematic mutation set PMID:23403841
- CCC1: null, homozygous diploid, systematic mutation set PMID:23403841
- CCW12: null, homozygous diploid, systematic mutation set PMID:23403841
- CDA1: null, homozygous diploid, systematic mutation set PMID:23403841
- CFF1: null, homozygous diploid, systematic mutation set PMID:23403841
- CHL1: null, homozygous diploid, systematic mutation set PMID:23403841
- CHL4: null, homozygous diploid, systematic mutation set PMID:23403841
- CHO2: null, homozygous diploid, systematic mutation set PMID:23403841
- CKA2: null, homozygous diploid, systematic mutation set PMID:23403841
- CLB4: null, homozygous diploid, systematic mutation set PMID:23403841
- CLB5: null, homozygous diploid, systematic mutation set PMID:23403841
- CLN3: null, homozygous diploid, systematic mutation set PMID:23403841
- CMK1: null, homozygous diploid, systematic mutation set PMID:23403841
- COA6: null, homozygous diploid, systematic mutation set PMID:23403841
- COG8: null, homozygous diploid, systematic mutation set PMID:23403841
- COQ4: null, homozygous diploid, systematic mutation set PMID:23403841
- COS6: null, homozygous diploid, systematic mutation set PMID:23403841
- COX11: null, homozygous diploid, systematic mutation set PMID:23403841
- CPR6: null, homozygous diploid, systematic mutation set PMID:23403841
- CPR7: null, homozygous diploid, systematic mutation set PMID:23403841
- CPT1: null, homozygous diploid, systematic mutation set PMID:23403841
- CSA1: null, homozygous diploid, systematic mutation set PMID:23403841
- CSN9: null, homozygous diploid, systematic mutation set PMID:23403841
- CST26: null, homozygous diploid, systematic mutation set PMID:23403841
- CTR1: null, homozygous diploid, systematic mutation set PMID:23403841
- CTS1: null, homozygous diploid, systematic mutation set PMID:23403841
- CUS2: null, homozygous diploid, systematic mutation set PMID:23403841
- CYK3: null, homozygous diploid, systematic mutation set PMID:23403841
- CYM1: null, homozygous diploid, systematic mutation set PMID:23403841
- DAK1: null, homozygous diploid, systematic mutation set PMID:23403841
- DAL4: null, homozygous diploid, systematic mutation set PMID:23403841
- DAL7: null, homozygous diploid, systematic mutation set PMID:23403841
- DAL81: null, homozygous diploid, systematic mutation set PMID:23403841
- DBP7: null, homozygous diploid, systematic mutation set PMID:23403841
- DCC1: null, homozygous diploid, systematic mutation set PMID:23403841
- DCS2: null, homozygous diploid, systematic mutation set PMID:23403841
- DCV1: null, homozygous diploid, systematic mutation set PMID:23403841
- DEG1: null, homozygous diploid, systematic mutation set PMID:23403841
- DIF1: null, homozygous diploid, systematic mutation set PMID:23403841
- DIP5: null, homozygous diploid, systematic mutation set PMID:23403841
- DIT1 (Dit1p): null, homozygous diploid, systematic mutation set PMID:23403841
- DJP1: null, homozygous diploid, systematic mutation set PMID:23403841
- DMA1: null, homozygous diploid, systematic mutation set PMID:23403841
- DNL4: null, homozygous diploid, systematic mutation set PMID:23403841
- DOT1: null, homozygous diploid, systematic mutation set PMID:23403841
- DOT6: null, homozygous diploid, systematic mutation set PMID:23403841
- DPB3: null, homozygous diploid, systematic mutation set PMID:23403841
- DRS2: null, homozygous diploid, systematic mutation set PMID:23403841
- DST1: null, homozygous diploid, systematic mutation set PMID:23403841
- DTD1: null, homozygous diploid, systematic mutation set PMID:23403841
- DUG1: null, homozygous diploid, systematic mutation set PMID:23403841
- DYN3: null, homozygous diploid, systematic mutation set PMID:23403841
- EAF1: null, homozygous diploid, systematic mutation set PMID:23403841
- ECM1: null, homozygous diploid, systematic mutation set PMID:23403841
- ECM22: null, homozygous diploid, systematic mutation set PMID:23403841
- ECM3: null, homozygous diploid, systematic mutation set PMID:23403841
- ECM32: null, homozygous diploid, systematic mutation set PMID:23403841
- EDE1 (Ede1p): null, homozygous diploid, systematic mutation set PMID:23403841
- EFM1: null, homozygous diploid, systematic mutation set PMID:23403841
- EFT1: null, homozygous diploid, systematic mutation set PMID:23403841
- EFT2: null, homozygous diploid, systematic mutation set PMID:23403841
- EHT1: null, homozygous diploid, systematic mutation set PMID:23403841
- ELC1: null, homozygous diploid, systematic mutation set PMID:23403841
- ELF1: null, homozygous diploid, systematic mutation set PMID:23403841
- ELM1: null, homozygous diploid, systematic mutation set PMID:23403841
- ELO2 (fatty acid elongase ELO2): null, homozygous diploid, systematic mutation set PMID:23403841
- ELO3 (fatty acid elongase ELO3): null, homozygous diploid, systematic mutation set PMID:23403841
- ELP6: null, homozygous diploid, systematic mutation set PMID:23403841
- EMC5: null, homozygous diploid, systematic mutation set PMID:23403841
- EMI2: null, homozygous diploid, systematic mutation set PMID:23403841
- EMP46: null, homozygous diploid, systematic mutation set PMID:23403841
- EMP47: null, homozygous diploid, systematic mutation set PMID:23403841
- EMP70: null, homozygous diploid, systematic mutation set PMID:23403841
- ENT1: null, homozygous diploid, systematic mutation set PMID:23403841
- ENT2: null, homozygous diploid, systematic mutation set PMID:23403841
- ENT5: null, homozygous diploid, systematic mutation set PMID:23403841
- EOS1: null, homozygous diploid, systematic mutation set PMID:23403841
- EPO1: null, homozygous diploid, systematic mutation set PMID:23403841
- ERC1: null, homozygous diploid, systematic mutation set PMID:23403841
- ERG6: null, homozygous diploid, systematic mutation set PMID:23403841
- ESL2: null, homozygous diploid, systematic mutation set PMID:23403841
- EST3: null, homozygous diploid, systematic mutation set PMID:23403841
- ETR1: null, homozygous diploid, systematic mutation set PMID:23403841
- EXG1: null, homozygous diploid, systematic mutation set PMID:23403841
- FAA3: null, homozygous diploid, systematic mutation set PMID:23403841
- FAP1: null, homozygous diploid, systematic mutation set PMID:23403841
- FAR7: null, homozygous diploid, systematic mutation set PMID:23403841
- FCY2: null, homozygous diploid, systematic mutation set PMID:23403841
- FCY22: null, homozygous diploid, systematic mutation set PMID:23403841
- FET5: null, homozygous diploid, systematic mutation set PMID:23403841
- FIG2: null, homozygous diploid, systematic mutation set PMID:23403841
- FIR1: null, homozygous diploid, systematic mutation set PMID:23403841
- FIS1 (Fis1p): null, homozygous diploid, systematic mutation set PMID:23403841
- FLC1: null, homozygous diploid, systematic mutation set PMID:23403841
- FLC2: null, homozygous diploid, systematic mutation set PMID:23403841
- FMO1: null, homozygous diploid, systematic mutation set PMID:23403841
- FMP27: null, homozygous diploid, systematic mutation set PMID:23403841
- FMP30: null, homozygous diploid, systematic mutation set PMID:23403841
- FMP45: null, homozygous diploid, systematic mutation set PMID:23403841
- FMT1: null, homozygous diploid, systematic mutation set PMID:23403841
- FRD1: null, homozygous diploid, systematic mutation set PMID:23403841
- FRE3: null, homozygous diploid, systematic mutation set PMID:23403841
- FRE4: null, homozygous diploid, systematic mutation set PMID:23403841
- FRE6: null, homozygous diploid, systematic mutation set PMID:23403841
- FRE7: null, homozygous diploid, systematic mutation set PMID:23403841
- FRM2 (type II nitroreductase): null, homozygous diploid, systematic mutation set PMID:23403841
- GAL10: null, homozygous diploid, systematic mutation set PMID:23403841
- GAP1: null, homozygous diploid, systematic mutation set PMID:23403841
- GAS5: null, homozygous diploid, systematic mutation set PMID:23403841
- GAT1: null, homozygous diploid, systematic mutation set PMID:23403841
- GAT4: null, homozygous diploid, systematic mutation set PMID:23403841
- GCG1: null, homozygous diploid, systematic mutation set PMID:23403841
- GDB1 (bifunctional 4-alpha-glucanotransferase/amylo-alpha-1,6-glucosidase): null, homozygous diploid, systematic mutation set PMID:23403841
- GDE1: null, homozygous diploid, systematic mutation set PMID:23403841
- GDH2: null, homozygous diploid, systematic mutation set PMID:23403841
- GFD1: null, homozygous diploid, systematic mutation set PMID:23403841
- GFD2: null, homozygous diploid, systematic mutation set PMID:23403841
- GIM4: null, homozygous diploid, systematic mutation set PMID:23403841
- GIR2: null, homozygous diploid, systematic mutation set PMID:23403841
- GIS2: null, homozygous diploid, systematic mutation set PMID:23403841
- GLD1: null, homozygous diploid, systematic mutation set PMID:23403841
- GLR1: null, homozygous diploid, systematic mutation set PMID:23403841
- GLY1: null, homozygous diploid, systematic mutation set PMID:23403841
- GND1: null, homozygous diploid, systematic mutation set PMID:23403841
- GND2: null, homozygous diploid, systematic mutation set PMID:23403841
- GPH1: null, homozygous diploid, systematic mutation set PMID:23403841
- GRE2: null, homozygous diploid, systematic mutation set PMID:23403841
- GRX3 (monothiol glutaredoxin GRX3): null, homozygous diploid, systematic mutation set PMID:23403841
- GRX6: null, homozygous diploid, systematic mutation set PMID:23403841
- GSP2 (Ran GTPase GSP2): null, homozygous diploid, systematic mutation set PMID:23403841
- GSR1: null, homozygous diploid, systematic mutation set PMID:23403841
- GTA1: null, homozygous diploid, systematic mutation set PMID:23403841
- GTB1: null, homozygous diploid, systematic mutation set PMID:23403841
- HAC1 (transcription factor HAC1): null, homozygous diploid, systematic mutation set PMID:23403841
- HCH1: null, homozygous diploid, systematic mutation set PMID:23403841
- HCR1 (translation initiation factor eIF3 core subunit j): null, homozygous diploid, systematic mutation set PMID:23403841
- HIR2: null, homozygous diploid, systematic mutation set PMID:23403841
- HIS1 (ATP phosphoribosyltransferase): null, homozygous diploid, systematic mutation set PMID:23403841
- HIS4: null, homozygous diploid, systematic mutation set PMID:23403841
- HMG1: null, homozygous diploid, systematic mutation set PMID:23403841
- HNT2: null, homozygous diploid, systematic mutation set PMID:23403841
- HNT3: null, homozygous diploid, systematic mutation set PMID:23403841
- HOP1: null, homozygous diploid, systematic mutation set PMID:23403841
- HOS4: null, homozygous diploid, systematic mutation set PMID:23403841
- HPM1 (protein-histidine N-methyltransferase): null, homozygous diploid, systematic mutation set PMID:23403841
- HRQ1: null, homozygous diploid, systematic mutation set PMID:23403841
- HSL1: null, homozygous diploid, systematic mutation set PMID:23403841
- HSP12: null, homozygous diploid, systematic mutation set PMID:23403841
- HST2 (histone deacetylase HST2): null, homozygous diploid, systematic mutation set PMID:23403841
- HTZ1: null, homozygous diploid, systematic mutation set PMID:23403841
- HXT1: null, homozygous diploid, systematic mutation set PMID:23403841
- HXT10: null, homozygous diploid, systematic mutation set PMID:23403841
- HXT8: null, homozygous diploid, systematic mutation set PMID:23403841
- HYR1: null, homozygous diploid, systematic mutation set PMID:23403841
- ICT1: null, homozygous diploid, systematic mutation set PMID:23403841
- ICY1: null, homozygous diploid, systematic mutation set PMID:23403841
- IES1: null, homozygous diploid, systematic mutation set PMID:23403841
- IES2: null, homozygous diploid, systematic mutation set PMID:23403841
- IES3 (Ies3p): null, homozygous diploid, systematic mutation set PMID:23403841
- IFM1: null, homozygous diploid, systematic mutation set PMID:23403841
- IKS1: null, homozygous diploid, systematic mutation set PMID:23403841
- INA1: null, homozygous diploid, systematic mutation set PMID:23403841
- INP1: null, homozygous diploid, systematic mutation set PMID:23403841
- INP2: null, homozygous diploid, systematic mutation set PMID:23403841
- IRC21: null, homozygous diploid, systematic mutation set PMID:23403841
- IRC24 (sepiapterin reductase family protein IRC24): null, homozygous diploid, systematic mutation set PMID:23403841
- IRC4: null, homozygous diploid, systematic mutation set PMID:23403841
- IRC7: null, homozygous diploid, systematic mutation set PMID:23403841
- IRC8 (Irc8p): null, homozygous diploid, systematic mutation set PMID:23403841
- ISR1: null, homozygous diploid, systematic mutation set PMID:23403841
- ITT1: null, homozygous diploid, systematic mutation set PMID:23403841
- IZH3 (Izh3p): null, homozygous diploid, systematic mutation set PMID:23403841
- JID1: null, homozygous diploid, systematic mutation set PMID:23403841
- JJJ1: null, homozygous diploid, systematic mutation set PMID:23403841
- JLP1: null, homozygous diploid, systematic mutation set PMID:23403841
- JSN1: null, homozygous diploid, systematic mutation set PMID:23403841
- KCC4: null, homozygous diploid, systematic mutation set PMID:23403841
- KEL3: null, homozygous diploid, systematic mutation set PMID:23403841
- KEX1: null, homozygous diploid, systematic mutation set PMID:23403841
- KIN1: null, homozygous diploid, systematic mutation set PMID:23403841
- KIN3: null, homozygous diploid, systematic mutation set PMID:23403841
- KRE1: null, homozygous diploid, systematic mutation set PMID:23403841
- KTI12: null, homozygous diploid, systematic mutation set PMID:23403841
- KTR1: null, homozygous diploid, systematic mutation set PMID:23403841
- KTR2: null, homozygous diploid, systematic mutation set PMID:23403841
- KTR7: null, homozygous diploid, systematic mutation set PMID:23403841
- LAS21: null, homozygous diploid, systematic mutation set PMID:23403841
- LDB16: null, homozygous diploid, systematic mutation set PMID:23403841
- LDB17: null, homozygous diploid, systematic mutation set PMID:23403841
- LDO45: null, homozygous diploid, systematic mutation set PMID:23403841
- LDS2: null, homozygous diploid, systematic mutation set PMID:23403841
- LEM3: null, homozygous diploid, systematic mutation set PMID:23403841
- LHS1: null, homozygous diploid, systematic mutation set PMID:23403841
- LOG1: null, homozygous diploid, systematic mutation set PMID:23403841
- LPD1: null, homozygous diploid, systematic mutation set PMID:23403841
- LSB3: null, homozygous diploid, systematic mutation set PMID:23403841
- LSC1: null, homozygous diploid, systematic mutation set PMID:23403841
- LSM12 (Lsm12p): null, homozygous diploid, systematic mutation set PMID:23403841
- LSP1: null, homozygous diploid, systematic mutation set PMID:23403841
- LST4: null, homozygous diploid, systematic mutation set PMID:23403841
- MAD3: null, homozygous diploid, systematic mutation set PMID:23403841
- MAP1: null, homozygous diploid, systematic mutation set PMID:23403841
- MDH1: null, homozygous diploid, systematic mutation set PMID:23403841
- MDJ1 (Mdj1p): null, homozygous diploid, systematic mutation set PMID:23403841
- MDL1: null, homozygous diploid, systematic mutation set PMID:23403841
- MDM36: null, homozygous diploid, systematic mutation set PMID:23403841
- MEC3: null, homozygous diploid, systematic mutation set PMID:23403841
- MEK1: null, homozygous diploid, systematic mutation set PMID:23403841
- MET16 (phosphoadenylyl-sulfate reductase (thioredoxin)): null, homozygous diploid, systematic mutation set PMID:23403841
- MET28: null, homozygous diploid, systematic mutation set PMID:23403841
- MFA2: null, homozygous diploid, systematic mutation set PMID:23403841
- MFB1: null, homozygous diploid, systematic mutation set PMID:23403841
- MFM1: null, homozygous diploid, systematic mutation set PMID:23403841
- MGA2: null, homozygous diploid, systematic mutation set PMID:23403841
- MGR3: null, homozygous diploid, systematic mutation set PMID:23403841
- MGT1: null, homozygous diploid, systematic mutation set PMID:23403841
- MLF3: null, homozygous diploid, systematic mutation set PMID:23403841
- MLH2: null, homozygous diploid, systematic mutation set PMID:23403841
- MLO50: null, homozygous diploid, systematic mutation set PMID:23403841
- MLP1: null, homozygous diploid, systematic mutation set PMID:23403841
- MME1: null, homozygous diploid, systematic mutation set PMID:23403841
- MPC54: null, homozygous diploid, systematic mutation set PMID:23403841
- MPF1: null, homozygous diploid, systematic mutation set PMID:23403841
- MPP6 (Mpp6p): null, homozygous diploid, systematic mutation set PMID:23403841
- MRP2: null, homozygous diploid, systematic mutation set PMID:23403841
- MRP21: null, homozygous diploid, systematic mutation set PMID:23403841
- MRP35: null, homozygous diploid, systematic mutation set PMID:23403841
- MRPL25: null, homozygous diploid, systematic mutation set PMID:23403841
- MRPL35: null, homozygous diploid, systematic mutation set PMID:23403841
- MRPL39: null, homozygous diploid, systematic mutation set PMID:23403841
- MRPL40: null, homozygous diploid, systematic mutation set PMID:23403841
- MRPL44: null, homozygous diploid, systematic mutation set PMID:23403841
- MRPL9: null, homozygous diploid, systematic mutation set PMID:23403841
- MRPS16: null, homozygous diploid, systematic mutation set PMID:23403841
- MRPS17: null, homozygous diploid, systematic mutation set PMID:23403841
- MRPS5: null, homozygous diploid, systematic mutation set PMID:23403841
- MRX21: null, homozygous diploid, systematic mutation set PMID:23403841
- MRX8: null, homozygous diploid, systematic mutation set PMID:23403841
- MSA2: null, homozygous diploid, systematic mutation set PMID:23403841
- MSB2 (Msb2p): null, homozygous diploid, systematic mutation set PMID:23403841
- MSH4: null, homozygous diploid, systematic mutation set PMID:23403841
- MSN1: null, homozygous diploid, systematic mutation set PMID:23403841
- MSS116: null, homozygous diploid, systematic mutation set PMID:23403841
- MSS2: null, homozygous diploid, systematic mutation set PMID:23403841
- MSS51: null, homozygous diploid, systematic mutation set PMID:23403841
- MTC5: null, homozygous diploid, systematic mutation set PMID:23403841
- MTC6: null, homozygous diploid, systematic mutation set PMID:23403841
- MTC7: null, homozygous diploid, systematic mutation set PMID:23403841
- MTF1: null, homozygous diploid, systematic mutation set PMID:23403841
- MTL1: null, homozygous diploid, systematic mutation set PMID:23403841
- MTQ2: null, homozygous diploid, systematic mutation set PMID:23403841
- MUP1: null, homozygous diploid, systematic mutation set PMID:23403841
- MYG1: null, homozygous diploid, systematic mutation set PMID:23403841
- NAP1: null, homozygous diploid, systematic mutation set PMID:23403841
- NAT2: null, homozygous diploid, systematic mutation set PMID:23403841
- NCE102: null, homozygous diploid, systematic mutation set PMID:23403841
- NDE2: null, homozygous diploid, systematic mutation set PMID:23403841
- NEW1: null, homozygous diploid, systematic mutation set PMID:23403841
- NFG1: null, homozygous diploid, systematic mutation set PMID:23403841
- NFU1: null, homozygous diploid, systematic mutation set PMID:23403841
- NGR1: null, homozygous diploid, systematic mutation set PMID:23403841
- NHX1: null, homozygous diploid, systematic mutation set PMID:23403841
- NIT3: null, homozygous diploid, systematic mutation set PMID:23403841
- NMA2: null, homozygous diploid, systematic mutation set PMID:23403841
- NNT1: null, homozygous diploid, systematic mutation set PMID:23403841
- NOP13: null, homozygous diploid, systematic mutation set PMID:23403841
- NPR1: null, homozygous diploid, systematic mutation set PMID:23403841
- NRG1: null, homozygous diploid, systematic mutation set PMID:23403841
- NRK1: null, homozygous diploid, systematic mutation set PMID:23403841
- NRP1: null, homozygous diploid, systematic mutation set PMID:23403841
- NSG1: null, homozygous diploid, systematic mutation set PMID:23403841
- NUP100: null, homozygous diploid, systematic mutation set PMID:23403841
- NUP133: null, homozygous diploid, systematic mutation set PMID:23403841
- NUP170: null, homozygous diploid, systematic mutation set PMID:23403841
- NUP2: null, homozygous diploid, systematic mutation set PMID:23403841
- NUP60: null, homozygous diploid, systematic mutation set PMID:23403841
- NUT1: null, homozygous diploid, systematic mutation set PMID:23403841
- NVJ1: null, homozygous diploid, systematic mutation set PMID:23403841
- NVJ2: null, homozygous diploid, systematic mutation set PMID:23403841
- OCA1: null, homozygous diploid, systematic mutation set PMID:23403841
- OMS1 (putative RNA methyltransferase): null, homozygous diploid, systematic mutation set PMID:23403841
- OPI7: null, homozygous diploid, systematic mutation set PMID:23403841
- OPI8: null, homozygous diploid, systematic mutation set PMID:23403841
- OPI9: null, homozygous diploid, systematic mutation set PMID:23403841
- OPY1: null, homozygous diploid, systematic mutation set PMID:23403841
- ORM1: null, homozygous diploid, systematic mutation set PMID:23403841
- OSI1: null, homozygous diploid, systematic mutation set PMID:23403841
- OST3: null, homozygous diploid, systematic mutation set PMID:23403841
- OYE2: null, homozygous diploid, systematic mutation set PMID:23403841
- OYE3: null, homozygous diploid, systematic mutation set PMID:23403841
- PAC1: null, homozygous diploid, systematic mutation set PMID:23403841
- PAP2: null, homozygous diploid, systematic mutation set PMID:23403841
- PAU11: null, homozygous diploid, systematic mutation set PMID:23403841
- PAU5: null, homozygous diploid, systematic mutation set PMID:23403841
- PCH2: null, homozygous diploid, systematic mutation set PMID:23403841

Phenotype: resistance to chemicals: decreased (benzo[a]pyrene)
Parent terms: is a resistance to chemicals: decreased
